Organism: Rattus norvegicus
Source: Gene Ontology annotations
Aspect: cellular component
Further genes annotated only to more specific terms: 1274
Evidence codes: IDA direct assay; ISO sequence orthology

Genes annotated directly (3):
- Slc1a6 (solute carrier family 1 member 6): part of, IDA (part of cerebellum) PMID:9334410
- Slc1a2 (solute carrier family 1 member 2): part of, IDA (part of cerebellum) PMID:9334410; ISO
- Slc1a3 (solute carrier family 1 member 3): part of, IDA (part of cerebellum) PMID:9334410

GO term: membrane protein complex
Any protein complex that is part of a membrane.
Identifier: GO:0098796
Parent terms: is a protein-containing complex; part of membrane
Child terms with annotated genes: glycosylphosphatidylinositol-N-acetylglucosaminyltransferase (GPI-GnT) complex (6); ESCRT I complex (12); ESCRT II complex (3); ESCRT III complex (13); ER ubiquitin ligase complex (7); signal recognition particle receptor complex (3); signal peptidase complex (7); phosphatidylinositol 3-kinase complex (21); oligosaccharyltransferase complex (18); fatty acid elongase complex (2); proton-transporting two-sector ATPase complex (58); meprin A complex (2); membrane coat (103); AP-type membrane coat adaptor complex (47); HOPS complex (12); retromer complex (24); retromer, tubulation complex (5); retromer, cargo-selective complex (4); NADH dehydrogenase complex (57); SNARE complex (47); dolichyl-phosphate-mannose-protein mannosyltransferase complex (2); SREBP-SCAP complex (3); SREBP-SCAP-Insig complex (4); proton-transporting two-sector ATPase complex, proton-transporting domain (19); proton-transporting two-sector ATPase complex, catalytic domain (14); VCP-NPL4-UFD1 AAA ATPase complex (9); Vps55/Vps68 complex (2); Derlin-1-VIMP complex (2); Derlin-1 retrotranslocation complex (8); GPI-anchor transamidase complex (5); MHC class I peptide loading complex (7); TAP complex (3); UDP-N-acetylglucosamine transferase complex (8); respiratory chain complex II (succinate dehydrogenase) (4); lipopolysaccharide receptor complex (5); pore complex (23); chaperone-mediated autophagy translocation complex (1); Tapasin-ERp57 complex (2); cargo receptor complex (5); PAS complex (3); translocon complex (9); clathrin complex (8); Nem1-Spo7 phosphatase complex (2); Ragulator complex (7); EMC complex (11); plasma membrane protein complex (615); outer mitochondrial membrane protein complex (13); inner mitochondrial membrane protein complex (49); nuclear membrane protein complex (12); ankyrin-1 complex (7); transmembrane transporter complex (465); STING complex (1); IRE1-TRAF2-ASK1 complex (4); phospholamban complex (1); rod photoreceptor phosphodiesterase 6 complex (2)
